LIF
Homo sapiens, Harmonizome dataset Pathway Commons Protein-Protein Interactions

leukemia inhibitory factor. The protein encoded by this gene is a pleiotropic cytokine with roles in several different systems. It is involved in the induction of hematopoietic differentiation in normal and myeloid leukemia cells, induction of neuronal cell differentiation, regulator of mesenchymal to epithelial conversion during kidney development, and may also have a role in immune tolerance at the maternal-fetal interface. Alternatively spliced transcript variants encoding multiple isoforms have been observed for this gene. [provided by RefSeq, Mar 2012] (NCBI Entrez Gene Database, 3976)

Link: http://www.ncbi.nlm.nih.gov/gene/3976
Set type: interacting protein
Association: protein-protein associations from low-throughput or high-throughput protein-protein interaction data
Measurement: association by data aggregation

Genes (2):
IL6ST, LIFR
